Disease: Alzheimer's disease 9
Species: Drosophila melanogaster
Database: Alliance of Genome Resources disease annotations
Description: An Alzheimer's disease that has material basis in heterozygous mutation in the ABCA7 gene on chromosome 19p13.3.
Identifier: DOID:0111364
Synonyms: ABCA7-related condition; AD9; Alzheimer's disease 9, late onset; Alzheimer disease 9; Alzheimer disease 9, late-onset
Parent terms: is a autosomal dominant disease; is a Alzheimer's disease
Evidence codes: IEA electronic annotation

Associated genes (1):
- ldd (lipid droplet defective): implicated via orthology, IEA based on ABCA7 (Hsa)
